Organism: Homo sapiens
Source: Enrichr library Elsevier Pathway Collection
Set type: genes taking part in a curated pathway
Resource: http://www.transgene.ru/disease-pathways/

Genes (11):
- PLCB1 (phospholipase C beta 1)
- ITPR1 (inositol 1,4,5-trisphosphate receptor type 1)
- SNAPIN (SNAP associated protein)
- HRH3 (histamine receptor H3)
- GNAI1 (G protein subunit alpha i1)
- GNAQ (G protein subunit alpha q)
- HRH1 (histamine receptor H1)
- VAMP2 (vesicle associated membrane protein 2)
- GNAS (GNAS complex locus)
- SNAP25 (synaptosome associated protein 25)
- HRH2 (histamine receptor H2)

Set: Histamine in Arousal Regulation
